Organism: Pseudomonas aeruginosa PAO1
Source: Gene Ontology annotations
Aspect: biological process
Evidence codes: IBA biological aspect of ancestor

Genes annotated directly (1):
- gmd (GDP-mannose 4,6-dehydratase): involved in, IBA

GO term: 'de novo' GDP-L-fucose biosynthetic process
The chemical reactions and pathways resulting in the formation of GDP-L-fucose from GDP-D-mannose via GDP-4-dehydro-6-deoxy-D-mannose, requiring the functions of GDP-mannose 4,6-dehydratase (EC:4.2.1.47) and GDP-L-fucose synthase (EC:1.1.1.271).
Identifier: GO:0042351
Synonyms: 'de novo' GDP-L-fucose anabolism; 'de novo' GDP-L-fucose biosynthesis; 'de novo' GDP-L-fucose formation; 'de novo' GDP-L-fucose synthesis; GDP-L-fucose biosynthesis, de novo pathway; GDP-L-fucose biosynthetic process, de novo pathway
Parent terms: is a GDP-mannose metabolic process; is a GDP-L-fucose biosynthetic process
